# epithelial cilium movement involved in extracellular fluid movement (GO:0003351)

Organism: Mus musculus
Source: miEAA, GO Annotations indirect mature

microRNAs (18):
mmu-miR-1199-5p, mmu-miR-124-3p, mmu-miR-136-5p, mmu-miR-181a-5p, mmu-miR-1839-5p, mmu-miR-24-3p, mmu-miR-298-5p, mmu-miR-3082-3p, mmu-miR-31-5p, mmu-miR-3102-3p, mmu-miR-3102-5p, mmu-miR-329-3p, mmu-miR-362-3p, mmu-miR-434-3p, mmu-miR-5123, mmu-miR-546, mmu-miR-709, mmu-miR-804
